Set: Lewy Body Disease
Species: Homo sapiens
Database: Enrichr library DisGeNET
Set type: genes associated with a disease
Resource: https://www.disgenet.org

Genes (132):
VCAM1, SYNM, GFAP, LRRK2, DYRK1A, IGFALS, SNCG, SMG1, PECAM1, BECN1, LAMC2, PLK2, PTCRA, PEDS1-UBE2V1, MT-CO2, DBH, SERPINA1, MAP1A, UBB, IL6, AIF1, MYO5C, C19orf12, DNAJC13, VPS13C,
NTRK1, CHRFAM7A, ZNF569, PRNP, CYP2D6, IGF1, RPH3A, KCNH4, BACE1, NUB1, HSPA4, AGER, KCNH8, ACE, CSF2, PTGS2, NOTCH3, RREB1, GRN, PSEN1, RMC1, UBC, LAMP2, TARDBP, PENK,
MAG, MMP9, AQP4, CHRNA4, CST3, NR4A2, AFF1, GRK2, SLC6A2, EDN1, SERPINA3, PRKN, VEGFA, F11, EIF4G1, AQP1, TOMM40, SNCAIP, TH, SNCB, NGF, SNCA, SERPINA13P, AKR7A2, UBE2V1,
HLA-C, CBLL2, UCHL3, RPS27A, IGF1R, MASP1, ATG7, GRM5, FANCD2, ZNF253, INS, MAPT, DNMT1, ZNF629, IGF2, IGF2R, CAMK2A, TRIM9, GRK5, BCL2, SLC6A3, CHCHD2, GBA1, INSR, A2M,
SPP1, ELK1, TPO, NTRK2, SCARB2, GDF15, MIR133B, ZNF763, BCL2L1, MIR34B, HTRA2, APOE, SOD1, SOD2, CYP2D7, APP, TSHZ1, SOSTDC1, MCIDAS, SGCG, BCL7C, PEDS1, UCHL1, BDNF, FYN,
BCHE, MUL1, TPPP, BRCA2, MOAP1, PHYHD1, ZNF436
